exocrine pancreatic insufficiency
Drosophila melanogaster, Alliance of Genome Resources disease annotations

A pancreas disease that is characterized by the inability of the exocrine pancreas to produce and secrete an adequate amount of digestive enzymes into the small intestine.

Identifier: DOID:13316
Synonyms: EPI; exocrine pancreatic insufficiencies; pancreatic insufficiencies; pancreatic insufficiency
Parent terms: is a pancreas disease
Child terms with annotated genes: Shwachman-Diamond syndrome (14); Johanson-Blizzard syndrome (1)
Evidence codes: IEA electronic annotation

Associated genes (3):
- GlyT (Glycine transporter): implicated via orthology, IEA based on SLC6A14 (Hsa)
- COX4 (Cytochrome c oxidase subunit 4): implicated via orthology, IEA based on COX4I2 (Hsa)
- Nhe2 (Na[+]/H[+] hydrogen exchanger 2): implicated via orthology, IEA based on SLC9A3 (Hsa)

Further genes annotated to more specific terms (15):
Spn43Aa eIF6 CG4364 CG33158 Sbds nec Spn42Da Ubr1 RpL3 Srp54k Spn53F Spn42Db Spn43Ab Spn43Ad Spn42De
